# Pgr (progesterone receptor)

Organism: Mus musculus
Source: TransmiR v3, literature

Regulated microRNAs, direction not stated (3):
- mmu-mir-148a: PMID 25236432
- mmu-mir-146b: PMID 25236432
- mmu-mir-193b: PMID 25236432
